Organism: Homo sapiens
Source: Probes & Drugs

Targets (9):
- CYP1A2 (cytochrome P450 family 1 subfamily A member 2): biochemical pActivity 5.15
- CYP2C19 (cytochrome P450 family 2 subfamily C member 19): biochemical pActivity 5.4
- CYP2C9 (cytochrome P450 family 2 subfamily C member 9): biochemical pActivity 5.1
- CYP2D6 (cytochrome P450 family 2 subfamily D member 6 (gene/pseudogene)): biochemical pActivity 5.4
- CYP3A4 (cytochrome P450 family 3 subfamily A member 4): biochemical pActivity 5.4
- FTL (ferritin light chain): biochemical pActivity 4.55
- HSD17B10 (hydroxysteroid 17-beta dehydrogenase 10): biochemical pActivity 5.9
- NPC1 (NPC intracellular cholesterol transporter 1): biochemical pActivity 5.5
- RORC (RAR related orphan receptor C): biochemical pActivity 4.45

Compound: PD011797
